Transcription factor: ZNF69 (zinc finger protein 69)
Species: Homo sapiens
Database: ChEA3 tissue library, skin
Content: genes co-expressed with the factor in samples of this tissue

Co-expressed genes (300):
RP13-198D9.4, RP5-961K14.2, RP11-383G10.3, RHBG, RP11-515E23.1, FLJ42102, E2F3P2, ZNF969P, CABP4, CATSPERG, LRRD1, MAST1, AL354828.2, SMIM31, CCDC159, FBXO43, RSPH10B2, ATP1A4, SLC22A9, SLC30A2, ACOXL, AKR1D1, OLA1P2, NLRP12, ZNF486,
RIMKLA, RP11-229P13.2, AC111200.2, RP11-820K3.3, BCL2L14, SEPTIN14, ACTG1P9, RP11-124D2.7, DRC8, AC016712.1, TMEM236, EPHA10, VENTXP4, CLEC4M, MRPS17P1, RP11-551L14.4, GPAA1P2, ZNF724, RP11-566K19.12, CATIP, CTD-2521M24.4, HSP90AB2P, FRMPD3, SVOP, ZBTB3,
RP11-288E14.2, KCNA7, FRRS1L, TMEM105, ZNF620, TMPRSS7, ASB18, TMEM213, PCYT1B, BNIP3P28, ATP5F1EP2, OTUD6A, AKAP7, PRAM1, MOG, PDCD6IPP2, RP11-244E17.1, RPS6P20, GFI1B, TTLL10, MKRN3, ATCAY, CRYZL1, DMBT1L1, TPTE2P2,
MKRN9P, ABCC6, RP11-492D6.3, SULT1C4, LDHBP1, LILRA2, CDHR4, YWHAQP5, ADGRD2, AGBL1, CYP1A2, SLC26A8, CSTL1, HAMP, MDS2, PMCHL2, Z97634.3, AMD1P4, ZNF835, INGX, LRMDA, AP006285.1, AP006285.2, RP11-346I3.2, C1orf167,
C5AR1, B3GALT1, AC110926.4, DRAXIN, TMEM210, GSTT4, POLN, IL40, PRSS40A, HSCB, ABHD1, NMUR1, ELOCP33, CD22, ADAM29, RSPH10B, ERN2, RP11-570L14.1, RP11-339B9.1, F2RL3, EIF4EP2, SLC7A9, IFT22, MTND1P10, CELA2A,
TMEM52B, PRR19, ZNF567, CEACAM22P, ANKRD62, ZFR2, CFAP97D1, CYP3A43, XKR5, TBC1D27P, MRLN, PCDH11X, HCAR1, MYT1L, NUP42, MED15P9, SYNPO2L, RP11-333E13.4, TRIM73, CFAP74, TSPYL3, CTRC, AC005176.2, RP11-597G23.1, GUSBP3,
PDZD7, ZNF90, ARIH2OS, LRRC37A7P, DMBX1, WDR17, ADGRG2, SNRPEP2, HSPB3, MARCKS, SLC22A11, MSANTD1, HMGB1P39, SPIB, MYCBPAP, IZUMO2, MEFV, STMND1, RP11-270M14.1, SRARP, DIRAS2, RP11-153I24.5, TAS2R4, ZNF876P, RP11-52B19.10,
CCDC62, CDH17, CDH18, PDE6B, TMEM169, AL353898.1, RBFOX3, FUT9, SLC14A2, ATP6V0D2, NYAP2, RP11-617J18.1, RP11-466F5.6, SLC5A5, ODCP, STKLD1, RPS27L, APIP, RP4-701O16.5, RP11-2I17.1, AC129778.2, PSG5, BCAT1, FAM227A, AC092933.4,
DNAAF6, LINC03042, NCMAP, NR5A2, RP11-624J6.2, PABIR3, TLCD3B, HSD11B1L, KCNK3, TCF23, TMEM266, HSPE1P10, SH2D6, ZBTB8B, CRIPTO3, SWSAP1, ZIM3, NOS2P3, KRTAP9-6, ZNF329, DEMA1, FTLP2, GP2, NANOG, SLC24A2,
FCAR, DRC12, BEND2, AGXT, PSG10P, AC156455.2, KCTD19, AGBL4, LRRC36, DNAJC22, SLC36A3, FCRL2, ZNF785, CCNB3P1, UNGP1, PANO1, TRPM8, SLC13A5, PRMT8, NIM1K, IZUMO1, GRM6, FAM124A, WDR97, TMPRSS11BNL,
PTGES3L, LCTL, RBM22P2, PSPN, AC009967.3, CHST6, GNG4, RP11-791G16.2, CLEC4C, TMEM145, RP11-613M5.2, TEX11, ANXA13, DACT3, CCDC24, EXD1, PLA2G2C, AAMDC, ACSL6, APOC1P1, MISO1, GTF2A2, ZNF788P, CASP16P, CTC-454I21.3,
AC007347.1, BNIP3P37, KCNG4, PDILT, RP11-307A17.2, ZRSR2, ADARB2, TTC16, SLC28A2, ZNF114, DNAJA1P2, HRG, SCN3B, RP3-476K8.4, MLXIPL, FBXW10, TBC1D30, RP11-58E21.1, ZNF157, DGKB, LRRC37A5P, GAPDHP66, CTC-539A10.7, HYAL4, GTF2IP11
